Set: DSCR4-IT1
Species: Homo sapiens
Database: Enrichr library lncHUB lncRNA Co-Expression
Set type: genes whose expression correlates most with the named gene across public RNA-seq samples
Resource: https://amp.pharm.mssm.edu/lnchub/

Genes (100):
- TPTE (transmembrane phosphatase with tensin homology)
- TBPL2 (TATA-box binding protein like 2)
- ERVW-1 (endogenous retrovirus group W member 1, envelope)
- GIP (gastric inhibitory polypeptide)
- DPPA5 (developmental pluripotency associated 5)
- MAGEB2 (MAGE family member B2)
- LUZP4 (leucine zipper protein 4)
- BEND3 (BEN domain containing 3)
- RBM46 (RNA binding motif protein 46)
- ZNF729 (zinc finger protein 729)
- NLRP9 (NLR family pyrin domain containing 9)
- DDX4 (DEAD-box helicase 4)
- GTSF1 (gametocyte specific factor 1)
- KHDC3L (KH domain containing 3 like, subcortical maternal complex member)
- ARID3B (AT-rich interaction domain 3B)
- PHC1 (polyhomeotic homolog 1)
- ZNF534 (zinc finger protein 534)
- IGF2BP1 (insulin like growth factor 2 mRNA binding protein 1)
- L1TD1 (LINE1 type transposase domain containing 1)
- C13orf42 (chromosome 13 open reading frame 42)
- PIM2 (Pim-2 proto-oncogene, serine/threonine kinase)
- RPL10L (ribosomal protein L10 like)
- PIF1 (PIF1 5'-to-3' DNA helicase)
- OXT (oxytocin/neurophysin I prepropeptide)
- PHTF2 (putative homeodomain transcription factor 2)
- MKRN1 (makorin ring finger protein 1)
- ERCC6L (ERCC excision repair 6 like DNA helicase)
- THOC5 (THO complex subunit 5)
- LIM2 (lens intrinsic membrane protein 2)
- VENTX (VENT homeobox)
- MAGEB1 (MAGE family member B1)
- RFPL4B (ret finger protein like 4B)
- SPATA22 (spermatogenesis associated 22)
- NR6A1 (nuclear receptor subfamily 6 group A member 1)
- ZAN (zonadhesin)
- ZNF578 (zinc finger protein 578)
- ZNF99 (zinc finger protein 99)
- PRR23A (proline rich 23A)
- GJA10 (gap junction protein alpha 10)
- HIC2 (HIC ZBTB transcriptional repressor 2)
- OOEP (oocyte expressed protein)
- MIS18A (MIS18 kinetochore protein A)
- WDR62 (WD repeat domain 62)
- TRIM71 (tripartite motif containing 71)
- ZNF98 (zinc finger protein 98)
- TCL1B (TCL1 family AKT coactivator B)
- C19orf85 (chromosome 19 open reading frame 85)
- SLC2A14 (solute carrier family 2 member 14)
- ZNF705D (zinc finger protein 705D)
- MYBL2 (MYB proto-oncogene like 2)
- VRTN (vertebrae development associated)
- TET1 (tet methylcytosine dioxygenase 1)
- PPP4R3C (protein phosphatase 4 regulatory subunit 3C)
- TUBB8B (tubulin beta 8B)
- RBMXL2 (RBMX like 2)
- SALL4 (spalt like transcription factor 4)
- CDC25A (cell division cycle 25A)
- IQCF1 (IQ motif containing F1)
- ZFP42 (ZFP42 zinc finger protein)
- UTF1 (undifferentiated embryonic cell transcription factor 1)
- HERC5 (HECT and RLD domain containing E3 ubiquitin protein ligase 5)
- KLRG2 (killer cell lectin like receptor G2)
- POU5F1 (POU class 5 homeobox 1)
- DCAF4L2 (DDB1 and CUL4 associated factor 4 like 2)
- DDX53 (DEAD-box helicase 53)
- RAD51 (RAD51 recombinase)
- FRAT2 (FRAT regulator of Wnt signaling pathway 2)
- HDGFL1 (HDGF like 1)
- SOCS4 (suppressor of cytokine signaling 4)
- CHEK2 (checkpoint kinase 2)
- ZNF723 (zinc finger protein 723)
- TRIML2 (tripartite motif family like 2)
- IQCF5 (IQ motif containing F5)
- SPMIP9 (sperm microtubule inner protein 9)
- NANOS3 (nanos C2HC-type zinc finger 3)
- DND1 (DND microRNA-mediated repression inhibitor 1)
- ANHX (anomalous homeobox)
- OR7E24 (olfactory receptor family 7 subfamily E member 24)
- AEN (apoptosis enhancing nuclease)
- HYAL4 (hyaluronidase 4)
- ZNF676 (zinc finger protein 676)
- RNF17 (ring finger protein 17)
- POU5F1B (POU class 5 homeobox 1B)
- DDX43 (DEAD-box helicase 43)
- ZNF492 (zinc finger protein 492)
- WDHD1 (WD repeat and HMG-box DNA binding protein 1)
- CPEB1 (cytoplasmic polyadenylation element binding protein 1)
- NANOG (Nanog homeobox)
- FAM222B (family with sequence similarity 222 member B)
- NANOGP8 (Nanog homeobox retrogene P8)
- DMRT1 (doublesex and mab-3 related transcription factor 1)
- RBMXL3 (RBMX like 3)
- RAB15 (RAB15, member RAS oncogene family)
- LIN28B (lin-28 RNA binding posttranscriptional regulator B)
- MSH2 (mutS homolog 2)
- HELLS (helicase, lymphoid specific)
- NAA11 (N-alpha-acetyltransferase 11, NatA catalytic subunit)
- ZNF716 (zinc finger protein 716)
- ZNF560 (zinc finger protein 560)
- CLEC4D (C-type lectin domain family 4 member D)
